URYDR
Caenorhabditis elegans, Alliance of Genome Resources curated wild-type expression

Neuron, presynaptic in ring, ending in head

Identifier: WBbt:0004922
Parent terms: is a URY; is a head neuron; part of anterior ganglion (post)

Genes expressed here (40):
- acc-2 (Acetylcholine-gated chloride channel subunit acc-2): (Nematoda Life Stage, in situ reporter) PMID:33378642
- acr-5 (Acetylcholine receptor subunit alpha-type acr-5): (Nematoda Life Stage, in situ reporter) PMID:33378642
- ceh-100 (Homeobox domain-containing protein): (L4 larva Ce, expression assay) PMID:32814896
- ceh-18 (Homeobox protein ceh-18;POU domain protein): (L4 larva Ce, in situ reporter) PMID:32814896
- ceh-21 (Homeobox protein ceh-21): (L4 larva Ce, in situ reporter) PMID:32814896
- ceh-30 (Homeobox protein ceh-30): (L4 larva Ce, in situ reporter) PMID:32814896
- ceh-32 (Homeobox protein ceh-32): (L4 larva Ce, expression assay) PMID:32814896
- ceh-38 (Homeobox protein ceh-38;One cut domain family member): (L4 larva Ce, in situ reporter) PMID:32814896
- ceh-39 (Homeobox protein ceh-39): (L4 larva Ce, in situ reporter) PMID:32814896
- ceh-41 (Homeobox domain-containing protein): (L4 larva Ce, in situ reporter) PMID:32814896
- ceh-44 (Homeobox protein cut-like ceh-44): (L4 larva Ce, expression assay) PMID:32814896
- ceh-48 (One cut domain family member): (L4 larva Ce, in situ reporter) PMID:32814896
- ceh-58 (Homeobox domain-containing protein): (L4 larva Ce, expression assay) PMID:32814896
- ceh-63 (Homeobox protein ceh-63): (L4 larva Ce, in situ reporter) PMID:32814896
- ceh-74 (Homeobox domain-containing protein): (L4 larva Ce, in situ reporter) PMID:32814896
- ceh-82 (Homeobox domain-containing protein): (L4 larva Ce, in situ reporter) PMID:32814896
- ceh-88 (Homeobox domain-containing protein): (L4 larva Ce, in situ reporter) PMID:32814896
- ceh-89 (Homeodomain-only protein): (L4 larva Ce, expression assay) PMID:32814896
- dkf-2 (Serine/threonine-protein kinase dkf-2): (Nematoda Life Stage, in situ reporter) PMID:19671928
- dop-3 (Dopamine receptor 3): (Nematoda Life Stage, in situ reporter) PMID:33378642
- eat-4 (Major facilitator superfamily (MFS) profile domain-containing protein;putative vesicular glutamate transporter eat-4): (Nematoda Life Stage, in situ reporter) PMID:24243022; (Nematoda Life Stage, in situ reporter) PMID:33378642
- exc-7 (RRM domain-containing protein): (newly molted young adult hermaphrodite Ce, expression assay) PMID:32550450
- flp-8 (FMRF-Like Peptide): (Nematoda Life Stage, in situ reporter) PMID:33378642
- glr-1 (Glutamate receptor 1): (Nematoda Life Stage, in situ reporter) PMID:33378642; (Nematoda Life Stage, in situ reporter) PMID:7477293; 2 more
- glr-4 (GLutamate Receptor family (AMPA)): (Nematoda Life Stage, in situ reporter) PMID:11222641; (Nematoda Life Stage, in situ reporter) PMID:33378642
- glr-5 (GLutamate Receptor family (AMPA)): (Nematoda Life Stage, in situ reporter) PMID:11222641
- lgc-53 (Neur_chan_memb domain-containing protein): (Nematoda Life Stage, in situ reporter) PMID:27984591
- lim-7 (LIM/homeobox protein lim-7): (L4 larva Ce, in situ reporter) PMID:32814896
- lin-41 (Protein lin-41): (Nematoda Life Stage, expression assay) PMID:35622497
- nsy-7 (Transcription factor nsy-7): (L4 larva Ce, in situ reporter) PMID:32814896
- ocr-2 (Ion transport domain-containing protein): (Nematoda Life Stage, in situ reporter) PMID:33378642
- pdf-1 (Pigment dispersing factor homolog pdf-1): (Nematoda Life Stage, in situ reporter) PMID:33378642
- pdfr-1 (Calcitonin receptor-like protein 1): (Nematoda Life Stage, in situ reporter) PMID:23143519
- pros-1 (Homeobox protein prospero homolog 1): (L4 larva Ce, in situ reporter) PMID:32814896
- ser-1 (G-protein coupled receptors family 1 profile domain-containing protein): (Nematoda Life Stage, in situ reporter) PMID:17443782
- srh-15 (Serpentine Receptor, class H): (Nematoda Life Stage, in situ reporter) PMID:33378642
- tol-1 (TIR domain-containing protein): (Nematoda Life Stage, in situ reporter) PMID:11516642; (Nematoda Life Stage, in situ reporter) PMID:33378642; 1 more
- unc-86 (Transcription factor unc-86): (L4 larva Ce, expression assay) PMID:32814896; (Nematoda Life Stage, immunohistochemistry) PMID:2257628; 1 more
- vab-3 (Paired box protein 6 homolog): (Nematoda Life Stage, in situ reporter) PMID:24243022
- zfh-2 (Zinc Finger and Homeobox;Zinc finger homeobox protein 4;Zinc finger protein): (L4 larva Ce, expression assay) PMID:32814896
